Organism: Mus musculus
Source: Gene Ontology annotations
Aspect: biological process
Evidence codes: ISO sequence orthology; ISS sequence or structural similarity

Genes annotated directly (1):
- Ip6k2 (inositol hexaphosphate kinase 2): involved in, ISS; ISO

GO term: cellular response to flavonoid
Any process that results in a change in state or activity of a cell (in terms of movement, secretion, enzyme production, gene expression, etc.) as a result of a flavonoid stimulus.
Identifier: GO:1905396
Parent terms: is a cellular response to oxygen-containing compound; is a response to flavonoid
